Organism: Homo sapiens
Source: ChEA3, Enrichr query co-occurrence library
Content: the 300 genes that most often appear with the factor in gene lists submitted for enrichment analysis

Co-occurring genes (291):
TLX3, CACNA1A, SLC6A2, MRTFA, EGR1, BHLHE40, FOXD3, PITX1, CELSR1, PITX2, FOXC1, PRPH, GATA2, POU4F1, FOS, TBX2, GBX2, AURKB, WNT6, HAND2, NR5A1, HOXD9, ALX4, FOXC2, TBX1,
TINAGL1, CDK5R2, ATF3, HOXD10, PLPPR3, NPPC, HOOK2, EGR2, EFNA2, EGR3, BDNF, ISL2, MNX1, LMX1B, PAX6, ONECUT2, HIC1, BARX1, PTP4A3, HAND1, TFAP2A, KLF4, PAX9, ESPN, MSX1,
EMX1, GFI1, MSX2, GATA4, PAX2, DLEC1, HOXB8, CHD6, NGFR, LHX6, HOXD1, FOXF1, NCOA3, LHX2, FOXB1, TFAP2C, HOXD8, NR4A3, ISL1, FEV, TAL1, S100G, HOXB9, EN2, VGF,
CDX2, HOXA9, HOXC13, PAX7, POU3F2, HOXC6, GATA6, DLX2, HOXA5, WT1, EGR4, ONECUT1, C1QL1, LHX9, ANK1, LHX1, LEF1, FOXQ1, LHFPL3, CRLF1, PAX3, CRMP1, DLX3, PAX5, DLX4,
OSER1, IHH, INSM1, EVX1, VAX2, SOX11, BMP4, HOXA7, DPYSL2, COL1A1, HMX1, LGALSL, DDR2, SOX17, PHOX2B, EBF1, FOXF2, SIM2, TLX1, EOMES, IGF2BP1, HOXC10, CYP26A1, LHX5, MAFB,
NR2F2, NEFL, WNT7B, EN1, LPAR1, POU4F2, POLR2D, FOXA2, MECOM, CASZ1, PDGFRA, IRX3, GSC, HOXC4, CXCL10, CYP26B1, PHOX2A, NRN1, FOXD1, CDX1, DLX1, MOCOS, FZD9, MYOD1, PDHX,
TBX4, DOC2B, ZIC2, WNT10A, FOXE1, DMRTA2, FOXL1, ESR1, HOXD13, HES2, NPTX1, SLC30A3, UNCX, HOXC9, MSC, SOX2, POU3F1, HOXA10, HOXD11, FOXG1, TBX15, HMX3, GDNF, CDKN2A, UCHL1,
HOXB7, KLRG1, HOXC5, DLX5, ZIC1, EPAS1, TFAP2B, POU3F3, HLX, NEUROG2, BARX2, ASCL1, IGFBP5, SOX1, FLI1, SHOX2, CADPS2, COMP, TWIST1, NR4A2, MAF, TAC1, FOSB, HOXB3, HOXB13,
NR2F1, POU4F3, LBX1, NFATC1, ALX3, BARHL2, NR4A1, GATA3, TBX3, ALDH1A2, EBF3, HOXB6, MYC, SIX2, VAX1, GDF15, LHX4, GAD1, RUNX3, WNT11, GRIN2C, HSPA2, HOXC8, TBR1, LBX2,
FOXA1, EBF2, ID1, IGF2, C1QTNF1, TBXT, JUNB, KCNH4, CDKN1A, HOOK1, MELTF, ZIC4, NTRK2, SOX7, PROX1, PRRX2, PRDM12, SIX1, NEUROG1, NR5A2, NEUROD1, LHX8, DLX6, SOX6, KCNC1,
ABCD1, SIX3, SYT7, NTRK1, ID3, HCN4, SEMA3B, BCAN, ELAVL2, PRDM8, PPARG, RUNX1, RELN, CEBPA, HOXB5, KCNMA1, FOXD2, SHH, SLC18A3, FGF8, LHX3, PXDN, KLF15, SKOR1, PRDM1,
NXPH4, CYP1B1, ITM2C, MEIS2, STMN2, RET, MLF2, FGFR1, MMP25, RFX4, ANAPC2, SIX6, FEZF2, PRDM6, SERPINE1, KAZALD1

Transcription factor: TLX2 (T cell leukemia homeobox 2)
